Hemiplegia
Homo sapiens, Enrichr library DisGeNET

Set type: genes associated with a disease
Resource: https://www.disgenet.org

Genes (20):
- ADA2 (adenosine deaminase 2)
- ARX (aristaless related homeobox)
- ATP1A2 (ATPase Na+/K+ transporting subunit alpha 2)
- ATP1A3 (ATPase Na+/K+ transporting subunit alpha 3)
- CACNA1A (calcium voltage-gated channel subunit alpha1 A)
- CGA (glycoprotein hormones, alpha polypeptide)
- COL4A1 (collagen type IV alpha 1 chain)
- COL4A2 (collagen type IV alpha 2 chain)
- CTC1 (CST telomere replication complex component 1)
- DOCK8 (dedicator of cytokinesis 8)
- F2 (coagulation factor II, thrombin)
- F5 (coagulation factor V)
- NOTCH3 (notch receptor 3)
- POLA1 (DNA polymerase alpha 1, catalytic subunit)
- PRF1 (perforin 1)
- SCN1A (sodium voltage-gated channel alpha subunit 1)
- SLC1A3 (solute carrier family 1 member 3)
- SNORD118 (small nucleolar RNA, C/D box 118)
- SUOX (sulfite oxidase)
- TNF (tumor necrosis factor)
